hsa-miR-337-5p
Homo sapiens, Enrichr library TargetScan microRNA 2017

Set type: predicted targets of a microRNA
Resource: http://www.targetscan.org/

Genes (434):
A4GALT, AAK1, ABHD4, ADAMTS5, ADCY7, ADGRA1, AFDN, AGBL5, AGT, AICDA, AK1, AKT2, ALG1, ALG13, ANAPC2, ANGPT1, ANK1, APBA1, APOOL, AQP4, ARHGAP26, ARL17A, ARL5B, ARMH4, ARSB,
ATAD2B, ATP5IF1, B3GALNT1, BCL11A, BMAL1, BPNT2, BSDC1, BTBD9, C3orf18, CA8, CACNA1B, CACYBP, CBX1, CBX7, CDK5R1, CDK6, CDS1, CELSR1, CENPN, CEP85L, CETN2, CHD3, CHID1, CHST10, CIBAR2,
CLASP1, CLIP1, CLMN, CNTNAP1, COL5A1, COPS7A, CPEB2, CPM, CPSF7, CRAMP1, CSMD2, CSRNP3, CUL4B, CYP2U1, CYTH4, DCANP1, DDX11, DGKG, DHX33, DICER1, DKK3, DLG1, DNAJB14, DNAJC16, DNAJC24,
DNM2, DOCK3, DRC8, DUS4L, DUXA, EARS2, EEIG2, EIF5, EML6, EMP1, ENAH, EOLA1, EP300, EPB41, EPHX2, ERAP1, ERCC6, ETNK1, FAIM2, FAM120A, FAM168B, FAM193A, FANCF, FBXO10, FBXO32,
FCGR2A, FCRL2, FGD1, FJX1, FKBP4, FKBP5, FLCN, FMN1, FOSB, FOXA2, FOXK2, FOXO3, FUT4, FXN, FZD2, GAB3, GALNT14, GALNT2, GARRE1, GATA6, GATAD2A, GATD1, GFOD1, GLG1, GLRX5,
GLS, GLUL, GM2A, GNAO1, GNL1, GNPDA1, GPD2, GRIN3A, GSDMA, H2AJ, H2AZ2, H2BC21, HAUS3, HAUS7, HBA2, HDAC10, HDAC9, HECTD4, HID1, HINFP, HNRNPUL1, HOXA10, HPSE, HSF5, HUNK,
IGFN1, ILDR2, INPP5A, IPO5, IPO7, ITPK1, ITSN1, KBTBD11, KCNE4, KCNK5, KCTD16, KDM5A, KIAA1143, KIAA1549, KIF16B, KIT, KLF16, KLHL9, KNDC1, KRABD3, LACTB2, LAMP5, LAMTOR3, LARP4B, LATS1,
LCN10, LCOR, LGSN, LHX1, LMTK2, LONRF2, LRRC32, LTO1, LYN, MACROD2, MAFK, MAP3K14, MAPK1, MAPRE2, MAPT, MASP1, MAU2, MBNL3, MDH2, MDM4, MED23, MEIS2, MEX3D, MICAL3, MICOS10,
MID1, MIEF1, MIMS1, MKNK2, MLYCD, MOV10L1, MRPL12, MTHFSD, MTMR1, MVB12B, N4BP2, NACC2, NCAN, NCK2, NDST1, NECAB1, NEK6, NFATC2IP, NFKBIE, NFYA, NLGN1, NMD3, NOD2, NR4A3, NRBP2,
NSD3, NSL1, NUP210, NUP50, NUP62, ODF2L, OPA3, OPCML, OR2C3, OVOL2, PABPC5, PARD3, PARK7, PAWR, PBX4, PCBD2, PDAP1, PDE1C, PDIA6, PDPR, PEAK1, PFKFB3, PHETA2, PHF20L1, PHF21A,
PHF6, PHKG2, PHOX2B, PIK3R3, PIKFYVE, PITPNA, PKP2, PLCXD1, PLIN4, PLXNA4, PNMA3, PNPO, POF1B, POTEM, POU3F1, PPHLN1, PPP1R9A, PPP2R1B, PPTC7, PRH2, PRICKLE1, PRKAG3, PRNP, PRR23C, PRTG,
PSORS1C2, PTEN, PTPN11, PURB, RAB35, RAB7A, RAD9A, RAP2B, RBBP8NL, RBM20, REM1, REPS1, RHOT2, RNF150, RNF19B, RNF41, RPS6KA2, RRM2, RUSF1, RXRA, SAMD8, SAR1B, SARM1, SBK1, SCARB1,
SCML4, SCNN1G, SEC14L2, SEC22A, SEL1L, SESN3, SFTPA2, SGCD, SGK1, SHE, SHISA6, SKAP2, SLC11A1, SLC20A1, SLC22A23, SLC25A14, SLC2A13, SLC30A7, SLC39A14, SLC44A1, SMC2, SMCO1, SMCO3, SMCR8, SMIM12,
SMU1, SMYD4, SNAP91, SNX2, SOX11, SOX6, SPATA13, SPEN, SPIN1, SPTBN1, SREK1IP1, SRPK1, SRRM3, ST3GAL1, ST6GAL1, STAMBP, STAT5B, STIMATE, STK17B, STK24, STPG4, SUGP2, SUMF1, SVOP, SYNPO2,
SYP, TBC1D22B, TBL1X, TCF7L2, TEAD1, TERB2, TGFBR1, THAP3, TIA1, TJP1, TLR4, TLX2, TMEM121B, TMEM132D, TMEM135, TMEM143, TMEM43, TMEM52B, TNFAIP2, TNS3, TOP6BL, TP53BP2, TP53I3, TP53INP2, TPD52L2,
TPX2, TRAK2, TRAPPC10, TRIM27, TRIM29, TRIM33, TRPM4, TSC1, TSEN2, TSPAN11, TSPAN14, TSPOAP1, TTC4, TUBAL3, TUFM, TUSC2, UBE2K, UBQLN1, UBQLN2, UMODL1, USP7, VAMP2, VANGL1, VASH1, VDR,
VPS53, WDFY2, WDFY3, WDR26, WDR5, WDR77, WNK1, XPNPEP2, XRN1, YPEL5, ZBTB38, ZDHHC7, ZDHHC9, ZFP36, ZFP91, ZIC2, ZIC4, ZMYND11, ZMYND8, ZNF195, ZNF197, ZNF280B, ZNF382, ZNF470, ZNF501,
ZNF532, ZNF585B, ZNF605, ZNF670, ZNF780A, ZNF81, ZNF85, ZP4, ZSCAN29
